GO term: positive regulation of gamma-delta T cell differentiation
Species: Gallus gallus
Database: Gene Ontology annotations
Description: Any process that activates or increases the frequency, rate or extent of gamma-delta T cell differentiation.
Identifier: GO:0045588
Synonyms: positive regulation of gamma-delta T lymphocyte differentiation; positive regulation of gamma-delta T-cell differentiation; positive regulation of gamma-delta T-lymphocyte differentiation; up regulation of gamma-delta T cell differentiation; up-regulation of gamma-delta T cell differentiation; upregulation of gamma-delta T cell differentiation
Parent terms: is a positive regulation of T cell differentiation; is a regulation of gamma-delta T cell differentiation; is a positive regulation of gamma-delta T cell activation
Regulates: positively regulates gamma-delta T cell differentiation
Aspect: biological process
Evidence codes: IEA electronic annotation

Genes annotated directly (2):
- A0A8V0XY91: involved in, IEA
- NCKAP1L (NCK associated protein 1 like): involved in, IEA
